Set: TG(16:0/18:3(9Z,12Z,15Z)/20:3(5Z,8Z,11Z))
Species: Homo sapiens
Database: Harmonizome dataset HMDB Metabolites of Enzymes
Link: http://www.hmdb.ca/metabolites/HMDB44483
Set type: metabolite
Association: protein-metabolite associations by manual literature curation
Measurement: association by literature curation

Genes (34):
- APOA1 (apolipoprotein A1)
- APOA4 (apolipoprotein A4)
- APOA5 (apolipoprotein A5)
- APOB (apolipoprotein B)
- APOC3 (apolipoprotein C3)
- APOE (apolipoprotein E)
- CD36 (CD36 molecule (CD36 blood group))
- CEL (carboxyl ester lipase)
- CES1 (carboxylesterase 1)
- CETP (cholesteryl ester transfer protein)
- CPT1A (carnitine palmitoyltransferase 1A)
- CPT1B (carnitine palmitoyltransferase 1B)
- CPT2 (carnitine palmitoyltransferase 2)
- DGAT1 (diacylglycerol O-acyltransferase 1)
- DGAT2 (diacylglycerol O-acyltransferase 2)
- LIPA (lipase A, lysosomal acid type)
- LIPC (lipase C, hepatic type)
- LIPE (lipase E, hormone sensitive type)
- LIPF (lipase F, gastric type)
- LIPG (lipase G, endothelial type)
- LPL (lipoprotein lipase)
- MGLL (monoglyceride lipase)
- MOGAT1 (monoacylglycerol O-acyltransferase 1)
- MOGAT2 (monoacylglycerol O-acyltransferase 2)
- MOGAT3 (monoacylglycerol O-acyltransferase 3)
- MTTP (microsomal triglyceride transfer protein)
- P4HB (prolyl 4-hydroxylase subunit beta)
- PLB1 (phospholipase B1)
- PNLIP (pancreatic lipase)
- PNLIPRP1 (pancreatic lipase related protein 1)
- PNLIPRP2 (pancreatic lipase related protein 2 (gene/pseudogene))
- PNPLA3 (patatin like domain 3, 1-acylglycerol-3-phosphate O-acyltransferase)
- PNPLA4 (patatin like domain 4, phospholipase and triacylglycerol lipase)
- SLC27A1 (solute carrier family 27 member 1)
